Gene list: Retinoblastoma
Species: Homo sapiens
Database: Harmonizome dataset HuGE Navigator Gene-Phenotype Associations
Description: A retinal cell cancer and malignant neoplasm of retina and neuroblastoma and neuroendocrine tumors that derives_from the tissues of the retina. (Human Disease Ontology, DOID_768)
Set type: phenotype
Association: gene-phenotype associations by automated GWAS curation
Measurement: genetic association by text-mining

Genes (16):
AKT1, CDKN1A, DHFR, DRD4, KRAS, MDM2, MDM4, MTHFR, MTR, MYCN, PIK3CA, PTEN, RB1, RFC1, TP53, TYMS
